Organism: Danio rerio
Source: ZFIN single-gene phenotypes, by affected structure or process
Aspect: zebrafish anatomy

Genes whose perturbation gives this phenotype (1):
- serpine3 (serpin peptidase inhibitor, clade E (nexin, plasminogen activator inhibitor type 1), member 3): (displaced to retinal outer nuclear layer) serpine3<cbg18/cbg18> (AB) ZDB-PUB-220622-66; (mislocalised) serpine3<cbg18/cbg18> (AB) ZDB-PUB-220622-66; (mislocalised) serpine3<cbg17/cbg17> (AB) ZDB-PUB-220622-66; 1 more

Phenotype: visual pigment cell (sensu Vertebrata)
Identifier: ZFA:0009171
Synonyms: visual pigment cells (sensu Vertebrata)
Parent terms: is a anatomical entity; is a pigment cell (sensu Vertebrata); part of retina
